Organism: Homo sapiens
Source: Rat Genome Database disease ontology annotations
Evidence codes: IAGP association of genotype and phenotype

Genes annotated directly (3):
- FRAS1: IAGP from ClinVar; IAGP from OMIM; IAGP from ClinVar PMID:12766769; 10 more
- FREM2 (FRAS1 related extracellular matrix 2): IAGP from ClinVar; IAGP from ClinVar PMID:18203166; IAGP from ClinVar PMID:25741868
- GRIP1 (glutamate receptor interacting protein 1): IAGP from ClinVar; IAGP from ClinVar PMID:25741868

Disease: Fraser syndrome 1
A Fraser syndrome that has material basis in homozygous or compound heterozygous mutation in the FRAS1 gene on chromosome 4q21.21.
Identifier: DOID:0111405
Synonyms: CRYPTOPHTHALMOS SYNDROME; FRAS1-RELATED DISORDERS; FRASRS1
Parent terms: is a Fraser syndrome
